Organism: Homo sapiens
Source: MSigDB 2026.2.Hs, Human Phenotype Ontology

Members (66):
- NSUN2 (NOP2/Sun RNA methyltransferase 2)
- SGCG (sarcoglycan gamma)
- ALS2 (alsin Rho guanine nucleotide exchange factor ALS2)
- MYOT (myotilin)
- SLC25A4 (solute carrier family 25 member 4)
- HSPB8 (heat shock protein family B (small) member 8)
- KRT1 (keratin 1)
- FHL1 (four and a half LIM domains 1)
- PTRH2 (peptidyl-tRNA hydrolase 2)
- OPA1 (OPA1 mitochondrial dynamin like GTPase)
- ADAMTS15 (ADAM metallopeptidase with thrombospondin type 1 motif 15)
- HGD (homogentisate 1,2-dioxygenase)
- GJB1 (gap junction protein beta 1)
- GNS (glucosamine (N-acetyl)-6-sulfatase)
- MARS1 (methionyl-tRNA synthetase 1)
- UFC1 (ubiquitin-fold modifier conjugating enzyme 1)
- SGCA (sarcoglycan alpha)
- MT-TE (mitochondrially encoded tRNA glutamic acid)
- ADAT3 (adenosine deaminase tRNA specific 3)
- WRN (WRN RecQ like helicase)
- ARL6IP1 (ARL6 interacting reticulophagy regulator 1)
- LMNA (lamin A/C)
- COL12A1 (collagen type XII alpha 1 chain)
- LARGE1 (LARGE xylosyl- and glucuronyltransferase 1)
- COL6A1 (collagen type VI alpha 1 chain)
- PLAAT3 (phospholipase A and acyltransferase 3)
- ACTA1 (actin alpha 1, skeletal muscle)
- COL6A3 (collagen type VI alpha 3 chain)
- LMX1B (LIM homeobox transcription factor 1 beta)
- SYNE2 (spectrin repeat containing nuclear envelope protein 2)
- FKTN (fukutin)
- TMEM43 (transmembrane protein 43)
- MEGF10 (multiple EGF like domains 10)
- KY (kyphoscoliosis peptidase)
- PLEC (plectin)
- POMT1 (protein O-mannosyltransferase 1)
- CYP27A1 (cytochrome P450 family 27 subfamily A member 1)
- TNNT1 (troponin T1, slow skeletal type)
- POU3F4 (POU class 3 homeobox 4)
- DNM2 (dynamin 2)
- SPTAN1 (spectrin alpha, non-erythrocytic 1)
- JAG2 (jagged canonical Notch ligand 2)
- TTN (titin)
- KL (klotho)
- BAG3 (BAG cochaperone 3)
- PRKCG (protein kinase C gamma)
- SLC39A14 (solute carrier family 39 member 14)
- SYNE1 (spectrin repeat containing nuclear envelope protein 1)
- HRAS (HRas proto-oncogene, GTPase)
- SLC12A6 (solute carrier family 12 member 6)
- DMD (dystrophin)
- NGLY1 (N-glycanase 1)
- ZC4H2 (zinc finger C4H2-type containing)
- MTMR14 (myotubularin related protein 14)
- FKRP (fukutin related protein)
- TFG (trafficking from ER to golgi regulator)
- BICD2 (BICD cargo adaptor 2)
- COL6A2 (collagen type VI alpha 2 chain)
- ABCC9 (ATP binding cassette subfamily C member 9)
- SCN4A (sodium voltage-gated channel alpha subunit 4)
- EMD (emerin)
- PYROXD1 (pyridine nucleotide-disulphide oxidoreductase domain 1)
- HINT1 (histidine triad nucleotide binding protein 1)
- ABHD12 (abhydrolase domain containing 12, lysophospholipase)
- CRPPA (CDP-L-ribitol pyrophosphorylase A)
- GAN (gigaxonin)

Set: HP_ABNORMAL_ACHILLES_TENDON_MORPHOLOGY
Abnormal Achilles tendon morphology. An abnormality of the Achilles tendon. [https://orcid.org/0000-0002-0736-9199]
Exact source: HP:0005109
